Organism: Homo sapiens
Source: ChEA3 tissue library, muscle
Content: genes co-expressed with the factor in samples of this tissue

Co-expressed genes (300):
ZNF562 ZNF37A CLN5 ZNF780A EFHC1 SFT2D2 TEX9 ZNF37BP ZNF347 HLA-L HELB CCDC30 WHAMMP3 ADGRF1 C12orf76 TPH2 B4GALNT2 CCDC144A TCAF2 INTU AL023806.1 MTRFR SLC27A5 ZNF426 CFAP69
GALR1 DDHD1 SLC14A2 C4BPB RPAP2 NIBAN3 NOPCHAP1 SULT1C5P CYB5R4 KYNU OLA1P3 SPEF2 ZNF519 SLFN12L ZNF471 CCDC148 SRD5A1 PUS7L LCLAT1 KLRD1 ERVW-1 PGBD2 TBC1D32 CA5B RP11-307A17.2
ALPK1 PDE6A ZNF788P CCDC125 ALG11 RP11-124L9.2 ZNF773 FAM228B CCDC122 ODF2L ACSM2A FRK RAD51D ZNF200 SPATA6L WTIP RP11-646I6.3 RILPL2 CDKL5 WDPCP ZNF224 AC008072.1 ATP9B SSTR2 IGFL4
FCRL5 CEP43 CCDC169 RP11-169L17.3 POU5F2 KIAA1328 C8orf34 UNC80 FAM241A ZNF480 GLB1L3 RP11-10O17.1 ZNF670-ZNF695 ZSCAN30 FAM227A FSIP2 KIAA2012 C2orf81 IQCF3 RP11-536C10.3 REDIC1 SULT1B1 CTD-2311M21.2 ATXN3 WHAMMP2
RP11-74M13.4 OR7D2 ZNF493 FAM221A RP11-308D16.2 GSTO2 MIPOL1 RDH16 ZDHHC15 CRYBB2P1 DELEC1 ZNF26 NXNL2 ZC3H11D APOL4 EFCAB3 FBXO15 ADAM32 KPNA5 ASB3 PDE12 ZKSCAN3 NME7 TRAPPC3L HSD17B2
ASTN2 UTS2B KIR3DX1 RP11-455G16.1 IYD BLOC1S6 CYP3A5 PLEKHD1 XRCC2 SHC4 RP11-749H20.3 CLLU1 ABHD12B SCD5 CCDC144BP DNAH7 TMEM212 STK33 HLA-DQA1 ANKLE1 ADAMTSL3 EYS PCDHA4 NPFFR1 EPPIN
ANXA13 ORC4 POTEC THUMPD1 EFCAB6 TMEM45A CA5A PRDM7 GOLGA2P11 RASEF TCTN1 TBC1D8B LRRC57 FOXL2NB CECR7 CCDC171 RP11-226E21.4 ANKRD36BP2 DPY19L2P2 CHP2 ADH4 CSMD3 TSPAN10 SCN1A PATE4
TIGD1 ZNF382 FTO SIGLEC8 KIF6 RP11-47I22.4 ARHGAP15 EFCAB12 HTN1 SLC35E3 C12orf60 MOBP ZNF765 CFAP54 PARP15 INO80C CYB5R5 MMS22L ITK MAB21L3 ZNF585B FBXO24 ZNF225 TPTE2P2 ZNF793
USP33 FAM47E ZNF506 ZNF717 ACBD7 RP11-153M7.3 RP5-1000K24.2 IKZF3 ACSBG1 SLC22A25 UGT1A1 CPN2 CYP46A1 MORC4 NPAP1 CTD-2554C21.2 AKR1B15 DISP2 POU2AF1 MTAP KCNV1 SMAD2 LINC02898 FAM120C CD226
AP002962.1 DYNAP SCIN PACRGL ACSM2B DCDC1 OR11A1 LRRK1 TMC2 TESPA1 C4orf36 SPTLC3 SLC6A20 NANOGP1 CTC-281F24.3 SZT2 PRDM5 OPHN1 ANKRD20A3P SHISA9 GK5 KCNMB3 HTRA4 HTN3 PDZD9
NAPG SFXN2 AC073065.3 CYSLTR1 MTO1 PPIP5K2 NOS2P3 RP11-153I24.5 SLC19A4P LDHAL6CP RGSL1 GNRHR2 NTRK3 ZNF571 MGAT4C XAF1 MCM9 REL GVQW1 GOLGA2P5 CNGB3 ZNF101 RP11-44F14.1 SCG3 ZNF891
NWD1 HHLA1 NEGR1 MCF2L2 PEX26 SLC37A2 PLA2G4D CFAP92 SUCLG2P4 DNTTIP2 TPK1 SLC26A8 HYDIN SERPINA10 AP000705.8 B3GAT1 TMEM236 ZNF621 NAALADL2 ZBTB8B HRG RP11-241F15.3 GYG2P1 FAM9B LTO1

Transcription factor: ZNF470 (zinc finger protein 470)
